negative regulation of endodermal cell fate specification
Danio rerio, Gene Ontology annotations

Any process that restricts, stops or prevents a cell from specifying into an endoderm cell.

Identifier: GO:0042664
Synonyms: down regulation of endodermal cell fate specification; down-regulation of endodermal cell fate specification; downregulation of endodermal cell fate specification; negative regulation of endoderm cell fate specification; suppression of endoderm cell fate; suppression of endodermal cell fate
Parent terms: is a negative regulation of cell fate specification; is a regulation of endodermal cell fate specification; is a negative regulation of endodermal cell differentiation
Regulates: negatively regulates endodermal cell fate specification
Aspect: biological process
Evidence codes: IDA direct assay; IEA electronic annotation; IGI genetic interaction

Genes annotated directly (5):
- nog1 (noggin 1): acts upstream of or within, IGI with ZFIN:ZDB-MRPHLNO-050714-1, ZFIN:ZDB-MRPHLNO-060328-4, ZFIN:ZDB-MRPHLNO-060731-3 PMID:16672336
- fgf17 (fibroblast growth factor 17): acts upstream of or within, IGI with nog1, ZFIN:ZDB-MRPHLNO-050714-1, ZFIN:ZDB-MRPHLNO-060328-4, ZFIN:ZDB-MRPHLNO-060731-3 PMID:16672336; IGI with ZFIN:ZDB-MRPHLNO-050714-1, ZFIN:ZDB-MRPHLNO-060328-4, ZFIN:ZDB-MRPHLNO-060731-3 PMID:16672336 | involved in, IEA
- fgfr1a (fibroblast growth factor receptor 1a): acts upstream of or within, IGI with acvr1ba PMID:16672336
- fgf8a (fibroblast growth factor 8a): acts upstream of or within, IDA PMID:16672336; IGI with sox32 PMID:16672336; IGI with nog1, ZFIN:ZDB-MRPHLNO-050714-1, ZFIN:ZDB-MRPHLNO-060328-4, ZFIN:ZDB-MRPHLNO-060731-3 PMID:16672336; IGI with ZFIN:ZDB-MRPHLNO-050714-1, ZFIN:ZDB-MRPHLNO-060328-4, ZFIN:ZDB-MRPHLNO-060731-3 PMID:16672336 | involved in, IEA
- fgf8b (fibroblast growth factor 8b): involved in, IEA
